# cell pole

Organism: Pseudomonas aeruginosa PAO1
Source: Gene Ontology annotations
Aspect: cellular component
Evidence codes: IBA biological aspect of ancestor

Either of two different areas at opposite ends of an axis of a cell.

Genes annotated directly (1):
- minC (septum formation inhibitor): is active in, IBA

Identifier: GO:0060187
Parent terms: is a cellular anatomical structure
